Organism: Mus musculus
Source: MSigDB 2026.2.Mm, Mammalian Phenotype Ontology

Members (33):
- Bmper (BMP-binding endothelial regulator)
- Chrd (chordin)
- Dlx5 (distal-less homeobox 5)
- Dlx6 (distal-less homeobox 6)
- Ece1 (endothelin converting enzyme 1)
- Ednra (endothelin receptor type A)
- Efnb1 (ephrin B1)
- Eya1 (EYA transcriptional coactivator and phosphatase 1)
- Fbln1 (fibulin 1)
- Fgf9 (fibroblast growth factor 9)
- Fgfr1 (fibroblast growth factor receptor 1)
- Foxc2 (forkhead box C2)
- Foxi3 (forkhead box I3)
- Gas1 (growth arrest specific 1)
- Gata3 (GATA binding protein 3)
- Gja1 (gap junction protein, alpha 1)
- Gli2 (GLI-Kruppel family member GLI2)
- Gsc (goosecoid homeobox)
- Hoxa1 (homeobox A1)
- Hoxa2 (homeobox A2)
- Ift140 (intraflagellar transport 140)
- Nabp2 (nucleic acid binding protein 2)
- Nkx3-2 (NK3 homeobox 2)
- Osr2 (odd-skipped related 2)
- Pax9 (paired box 9)
- Pitx1 (paired-like homeodomain transcription factor 1)
- Prrx1 (paired related homeobox 1)
- Rspo2 (R-spondin 2)
- Tbx1 (T-box 1)
- Tcof1 (treacle ribosome biogenesis factor 1)
- Tfap2a (transcription factor AP-2, alpha)
- Tshz1 (teashirt zinc finger family member 1)
- Wdr19 (WD repeat domain 19)

Gene list: MP_ABNORMAL_TYMPANIC_RING_MORPHOLOGY
any structural anomaly of the bony ring at the ear canal to which the tympanic membrane is attached
Exact source: MP:0000030
